Organism: Mus musculus
Source: miEAA, GO Annotations indirect mature

microRNAs (27):
mmu-miR-292a-5p, mmu-miR-340-5p, mmu-miR-329-3p, mmu-miR-665-3p, mmu-miR-455-3p, mmu-miR-501-5p, mmu-miR-466q, mmu-miR-10a-5p, mmu-miR-10b-5p, mmu-miR-668-3p, mmu-miR-339-5p, mmu-miR-335-3p, mmu-miR-223-3p, mmu-miR-1960, mmu-miR-466m-3p, mmu-miR-1956, mmu-miR-466i-3p, mmu-miR-466o-3p, mmu-miR-300-3p, mmu-miR-3102-5p, mmu-miR-706, mmu-miR-1b-5p, mmu-miR-466c-3p, mmu-miR-466b-3p, mmu-miR-362-3p,
mmu-miR-466p-3p, mmu-miR-290a-5p

microRNA set: nucleolus organization (GO:0007000)
